SKIDA1 (Homo sapiens): relations recorded in curated interaction databases

SKIDA1 interacts with AGAP3 (BioGRID) [PMID 33961781]; BTF3 (BioGRID) [PMID 33644029]; EED (BioGRID) [PMID 33961781]; ELAVL1 (BioGRID) [PMID 19322201]; EZH1 (IntAct/BioGRID) [PMID 27705803]; EZH2 (BioGRID) [PMID 33961781]; MTF2 (BioGRID) [PMID 33961781]; PHF19 (BioGRID) [PMID 33961781]; SUZ12 (IntAct/BioGRID) [PMID 27705803, 33961781]; THAP12 (BioGRID) [PMID 33961781]; ZNF445 (BioGRID) [PMID 33961781].